Transcription factor: RBPJ (recombination signal binding protein for immunoglobulin kappa J region)
Species: Homo sapiens
Database: ChEA3 tissue library, lymphatic
Content: genes co-expressed with the factor in samples of this tissue

Co-expressed genes (299):
NCR1, ELOVL6, ATP8B4, TXK, SH2D1B, LPXN, SELPLG, NCR2, RP11-452D12.1, MYL12A, CD40LG, DAZAP2, TEX30, ID2, DCAF11, JAGN1, TBC1D31, RORC, CD58, FCER1G, FAM120B, BACC1, RAP1B, IL2RG, PRAM1,
ACTG1P11, ACTG1P2, PSME2P2, SIGLEC7, ENTPD1, PTPN7, MSANTD4, PTGDR, TMIGD2, POGLUT2, CD96, CSF2, CLDND1, PPCDC, SLA, RPA2, PIGS, YWHAZ, STN1, ATP5F1EP2, CMTM6, TTC31, PSMD10, RP11-217O12.1, EMBP1,
STK24P1, GPR68, NCR3, SF3A3P2, DCUN1D1, TOR1A, POLR2G, RP4-742C19.12, PRH1, CNOT9, PDE6G, RAC2, MPZL3, SLC25A40, EEF1B2P4, CENPL, GAB3, EFCAB8, ARL6IP5, UEVLD, KLRB1, SPCS2P4, EXOSC3P1, SPDYE21, EXOC2,
NRM, CDC42, SACM1L, MYCBP, ARHGEF6, PCIF1, IL32, GOT2P3, AC254944.1, LST1, C14orf119, RNF4, ACTBP7, RGS6, ABHD13, IST1, KIT, RP11-615J4.4, RPA1, TNFSF10, SPDYE8, MRPS36P1, SLC4A10, FAM217B, TADA1,
CXCR6, LINGO4, SLC35D1, HSPE1-MOB4, RP11-196I18.3, RP11-420H19.3, TRGV9, RP11-504G3.4, AP000350.10, CBLL1, PSMA1, OSTF1, RP1-145M24.1, SNRPEP2, PIGV, EDC3, CD300C, RP11-64K7.1, CLIC1, PIGM, SRI, IL26, KRT86, MAP3K7, SMIM12,
RIMOC1, SCYL3, PEX11B, GBP5, S100A4, RP11-5N19.3, GIT2, PPP1R9A, TES, KIFAP3, CDK2AP2, MAD2L1BP, CKLF, CS, RUNX2, HPS3, NDUFS8, CCND2, RP11-12M9.4, RABIF, TPMT, TRGV7, YWHAEP7, TMEM229B, ANP32E,
EEF1A1P14, TRIM21, UBB, CATSPER1, DHX35, CTC-512J14.7, RP11-295B17.6, SH3BGRL3, PSME2, IGHEP2, PREX1, SLFN12L, CRACR2A, KRT83, B3GALT5, AP2B1, PSMB1, STK26, FAM32A, ACAA2, IL4I1, SEPTIN7P1, STAT1, RPS5P2, HELZ,
GYG1, CENPCP1, TSEN15, FIBP, NOD2, KRT81, MYD88, FSD1, NCF4, ISOC1, B9D2, STAT4, YWHAZP6, VCF1, SELENOT, ZKSCAN8, RPUSD3, CISH, HDAC8, SLC35F6, LIF, EIPR1, RCBTB2, NMUR1, IFITM1,
SOS1, TMEM216, FRG1EP, DPP4, MARS2, TRGC1, POC1B, CNBP, TRDC, CFL1, KARS1P1, OSM, UCP2, UBE3B, CCNDBP1, RP11-484D2.3, RPL7P49, BCAS1, ATP5F1BP1, PAK2, PSPHP1, AAGAB, BIVM, CENPK, ANO7,
SLC61A1, TNFSF14, UBE2L6, CD52, IL18R1, RP11-254B13.4, RPL31P33, COMMD8, KB-1396H2.2, TMSB4XP4, CKLF-CMTM1, SEPSECS, SLF1, FYTTD1, SMAP1, RP4-814D15.2, BMAL1, CASP9, STMP1, ORMDL2, TAPBP, ZBTB16, ACTBP9, MAPKAPK3, DPF2,
MRFAP1L1, COPS3, ELP1, PIM2, CYB561D2, SPDYE11, TOMM20P2, TYRO3P, ZFP36L1, VTA1, POM121L14P, PMS2P5, SLC25A35, IKBKE, RP11-109L13.1, CD164, SNRNP27, IL12RB1, LINC02694, SPDYE9, MFNG, AC092881.1, ATPSCKMT, RP11-115A14.1, LAMTOR3,
TMPRSS3, RP11-364M6.1, HSH2D, PCMT1, ATP10A, GOT2P2, CTAGE11P, WDR54, PPIAP21, FASLG, ABT1, AC007325.1, LILRP2, POTEKP, RP11-298A10.2, NFYC, ACTBP1, TNF, RP11-745O10.4, RP11-154D3.1, CARD17P, IFITM2, STAMBPL1, CASTOR1
